# increased eosinophil cell number

Organism: Mus musculus (genes given as human orthologs)
Source: Harmonizome dataset MPO Gene-Phenotype Associations
Set type: phenotype
Association: gene-phenotype associations from phenotyping studies of knockout mice
Measurement: association by various assays depending on phenotype

Genes (46):
LAT, FOXN1, MAP3K14, SHARPIN, ITGB2, IL4, ITGAM, IL33R, PIK3CG, GNAI2, PTGDR2, CTSE, REL, CCR3, BMAL1, PRKDC, CISH, IL4R, ABCG1, IL13, RAG1, HCK, FUT4, SIGLEC8, THBS1,
LGALS3, TOMM5, CCR2, ABCB1, ICAM1, SELP, BCL6, RELB, ATP7B, SLC35C1, IL13RA1, LAIR1, ITGAL, SELPLG, SPRED1, BACH2, IL5, FZD9, MMP9, LIF, FOXP3

Link: http://www.informatics.jax.org/searches/Phat.cgi?id=MP:0005011
